Phenotype: sensitive to sodium chloride
Species: Schizosaccharomyces pombe
Database: PomBase single-locus phenotype annotations
Description: A phenotype observed in the vegetative growth phase of the life cycle in which cells show increased sensitivity to sodium chloride. Cells stop growing (and may die) at a concentration of sodium chloride that allows wild type cells to grow.
Identifier: FYPO:0005889
Synonyms: hypersensitive to sodium chloride; sensitive to NaCl; sensitive to sodium chloride during vegetative growth
Parent terms: is a increased sensitivity to chemical during vegetative growth

Genes whose perturbation gives this phenotype (205):
- alp31: alp31delta (deletion, cell growth assay) PMID:37787768
- are2: are2delta (deletion, cell growth assay) PMID:37787768
- arp42: arp42delta (deletion, cell growth assay) PMID:37787768
- ash2: ash2delta (deletion, cell growth assay) PMID:37787768
- ask1: ask1delta (deletion, cell growth assay) PMID:37787768
- atp2: atp2delta (deletion, cell growth assay) PMID:37787768
- atp4: atp4delta (deletion, cell growth assay) PMID:37787768
- brl2: brl2delta (deletion, cell growth assay) PMID:37787768
- bst1: bst1delta (deletion, cell growth assay) PMID:37787768
- cch1 (calcium channel protein Cch1): cch1delta (deletion, cell growth assay) PMID:37787768
- ccq1: ccq1delta (deletion, cell growth assay) PMID:37787768
- cgs2: cgs2delta (deletion, cell growth assay) PMID:37787768
- ckk2: ckk2delta (deletion, cell growth assay) PMID:37787768
- clr4: clr4delta (deletion, cell growth assay) PMID:37787768
- cnp3: cnp3delta (deletion, cell growth assay) PMID:37787768
- cpc2: cpc2delta (deletion, cell growth assay) PMID:11263963
- csk1: csk1delta (deletion, cell growth assay) PMID:37787768
- css1: css1delta (deletion, cell growth assay) PMID:37787768
- csx1: csx1delta (deletion, cell growth assay) PMID:37787768
- cti6: cti6delta (deletion, cell growth assay) PMID:37787768
- ctr1: ctr1delta (deletion, cell growth assay) PMID:37787768
- ctu2: ctu2delta (deletion, cell growth assay) PMID:37787768
- dad3: dad3delta (deletion, cell growth assay) PMID:37787768
- dcd1: dcd1delta (deletion, cell growth assay) PMID:37787768
- dep1: dep1delta (deletion, cell growth assay) PMID:37787768
- dis2: dis2delta (deletion, cell growth assay) PMID:37787768
- dnf2: dnf2delta (deletion, cell growth assay) PMID:37787768
- dom34 (translation release factor eRF1 family protein): dom34delta (deletion, cell growth assay) PMID:37787768
- dre4 (splicing-associated factor Dre4): dre4delta (deletion, cell growth assay) PMID:37787768
- duo1 (DASH complex subunit Duo1): duo1delta (deletion, cell growth assay) PMID:37787768
- ebs1: esl1delta (deletion, cell growth assay) PMID:37787768
- emc1: emc1delta (deletion, cell growth assay) PMID:37787768
- emc10: emc10delta (deletion, cell growth assay) PMID:37787768
- emc7: emc7delta (deletion, cell growth assay) PMID:37787768
- eng1: eng1delta (deletion, cell growth assay) PMID:37787768
- erf2: erf2delta (deletion, cell growth assay) PMID:37787768
- erg28: erg28delta (deletion, cell growth assay) PMID:37787768
- erg5: erg5delta (deletion, cell growth assay) PMID:37787768
- fbh1 (DNA helicase I, ubiquitin ligase F-box adaptor Fbh1): fbh1delta (deletion, cell growth assay) PMID:37787768
- fep1 (Fe-sensing transcription factor Fep1): fep1delta (deletion, cell growth assay) PMID:37787768
- fic1: fic1delta (deletion, cell growth assay) PMID:37787768
- fig4 (inositol polyphosphate phosphatase): fig4delta (deletion, cell growth assay) PMID:37787768
- for3: for3delta (deletion, cell growth assay) PMID:37787768
- gcn20: gcn20delta (deletion, cell growth assay) PMID:37787768
- ght5: ght5delta (deletion, cell growth assay) PMID:37787768
- gos1: gos1delta (deletion, cell growth assay) PMID:37787768
- gpa2: gpa2delta (deletion, cell growth assay) PMID:37787768
- gpp74: gpp74delta (deletion, cell growth assay) PMID:37787768
- gyp3: gyp3delta (deletion, cell growth assay) PMID:37787768
- hac1: hac1delta (deletion, cell growth assay) PMID:37787768
- hal3: hal3delta (deletion, cell growth assay) PMID:37787768
- hal4: hal4delta (deletion, cell growth assay) PMID:15870269; hal4-KM (amino_acid_mutation, Not assayed or wild type, cell growth assay) PMID:15870269
- ham1: ham1delta (deletion, cell growth assay) PMID:37787768
- hht1: hht1delta (deletion, cell growth assay) PMID:34984977
- hip4: hip4delta (deletion, cell growth assay) PMID:37787768
- hit1: hit1delta (deletion, cell growth assay) PMID:37787768
- hsp3103: hsp3103delta (deletion, cell growth assay) PMID:34984977
- ies6: ies6delta (deletion, cell growth assay) PMID:37787768
- imp2: imp2-c3 (nucleotide_mutation, Not assayed or wild type, cell growth assay) PMID:41203586
- int6: int6delta (deletion, cell growth assay) PMID:37787768
- kap111: kap111delta (deletion, cell growth assay) PMID:37787768
- kgd1: kgd1delta (deletion, cell growth assay) PMID:37787768
- kin1: kin1delta (deletion, cell growth assay) PMID:37787768
- knh2: knh2delta (deletion, cell growth assay) PMID:37787768
- lcf2: lcf2delta (deletion, cell growth assay) PMID:37787768
- leo1: leo1delta (deletion, cell growth assay) PMID:37787768
- lsc1: lsc1delta (deletion, cell growth assay) PMID:37787768
- lsg1: lsg1delta (deletion, cell growth assay) PMID:37787768
- lsk1: lsk1delta (deletion, cell growth assay) PMID:37787768
- mcs4: mcs4delta (deletion, cell growth assay) PMID:37787768
- med18 (mediator complex subunit Med18): sep11-556 (unknown, Not assayed or wild type, cell growth assay) PMID:10392445
- med31: sep10-412 (unknown, Not assayed or wild type, cell growth assay) PMID:10392445
- med6: med6delta (deletion, cell growth assay) PMID:37787768
- med8: sep15-598 (unknown, Not assayed or wild type, cell growth assay) PMID:10392445
- mid2: mid2delta (deletion, cell growth assay) PMID:37787768
- mpr1: mpr1delta (deletion, cell growth assay) PMID:37787768
- mre11: mre11delta (deletion, cell growth assay) PMID:37787768
- mrs3: mrs3delta (deletion, cell growth assay) PMID:37787768
- mtf2: mtf2delta (deletion, cell growth assay) PMID:37787768
- mtl2: mtl2delta (deletion, cell growth assay) PMID:23907979
- mug65: spo73delta (deletion, cell growth assay) PMID:37787768
- myo1: myo1delta (deletion, cell growth assay) PMID:37787768
- myo52: myo52delta (deletion, cell growth assay) PMID:37787768
- nem1: nem1delta (deletion, cell growth assay) PMID:37787768
- nem2: nem2delta (deletion, cell growth assay) PMID:37787768
- nhe1: nhe1-G366A (amino_acid_mutation, Not assayed or wild type, cell growth assay) PMID:29038548; nhe1-G372A (amino_acid_mutation, Not assayed or wild type, cell growth assay) PMID:29038548; nhe1-D389A (amino_acid_mutation, Not assayed or wild type, cell growth assay) PMID:29038548; 29 more
- nhm1: nhm1delta (deletion, cell growth assay) PMID:37787768
- nse5 (Smc5-6 complex non-SMC subunit Nse5): nse5delta (deletion, cell growth assay) PMID:37787768
- nto1: nto1delta (deletion, cell growth assay) PMID:37787768
- nxt3: nxt3delta (deletion, cell growth assay) PMID:37787768
- oca8: oca8delta (deletion, cell growth assay) PMID:37787768
- ogm4: ogm4delta (deletion, cell growth assay) PMID:37787768
- osh41: osh41delta (deletion, cell growth assay) PMID:37787768
- paf1: paf1delta (deletion, cell growth assay) PMID:37787768
- pck2 (protein kinase C Pck2): pck2delta (deletion, cell growth assay) PMID:11263963
- pdc2 (topoisomerase II-associated deadenylation-dependent mRNA-decapping factor): pdc2delta (deletion, cell growth assay) PMID:37787768
- pdr16 (sec14 family protein): pdr16delta (deletion, cell growth assay) PMID:37787768
- pef1: pef1delta (deletion, cell growth assay) PMID:37787768
- pet127: pet127delta (deletion, cell growth assay) PMID:37787768
- php2: php2delta (deletion, cell growth assay) PMID:37787768
- pin1: pin1delta (deletion, cell growth assay) PMID:33410907
- pka1: pka1delta (deletion, cell growth assay) PMID:37787768
- pku80 (Ku domain protein Pku80): pku80delta (deletion, cell growth assay) PMID:37787768
- png2: png2delta (deletion, cell growth assay) PMID:37787768
- pop2: pop2delta (deletion, cell growth assay) PMID:37787768
- ppb1: ppb1delta (deletion, cell growth assay) PMID:41203586
- ppk18: ppk18delta (deletion, cell growth assay) PMID:37787768
- ppr1: ppr1delta (deletion, cell growth assay) PMID:37787768
- pqr1: pqr1delta (deletion, cell growth assay) PMID:37787768
- prz1: prz1delta (deletion, cell growth assay) PMID:37787768
- psg2: psg2delta (deletion, cell growth assay) PMID:37787768
- ptc1: ptc1delta (deletion, cell growth assay) PMID:37787768
- pub1 (HECT-type ubiquitin-protein ligase E3 Pub1): pub1delta (deletion, cell growth assay) PMID:37787768
- pus1: pus1delta (deletion, cell growth assay) PMID:37787768
- pxl1: pxl1delta (deletion, cell growth assay) PMID:37787768
- pyp1 (protein tyrosine phosphatase Pyp1): pyp1delta (deletion, cell viability assay) PMID:34984977
- pzh1: pzh1delta (deletion, cell growth assay) PMID:22343349; pzh1delta (deletion, cell growth assay) PMID:22750657
- rad50: rad50delta (deletion, cell growth assay) PMID:37787768
- rav1: rav1delta (deletion, cell growth assay) PMID:37787768
- rbd2: rbd2delta (deletion, cell growth assay) PMID:37787768
- rcd1: rcd1delta (deletion, cell growth assay) PMID:37787768
- rdp1: rdp1delta (deletion, cell growth assay) PMID:37787768
- rex1: rex1delta (deletion, cell growth assay) PMID:37787768
- rgp1: rgp1delta (deletion, cell growth assay) PMID:37787768
- ric1: ric1delta (deletion, cell growth assay) PMID:37787768
- rlc1: rlc1delta (deletion, cell growth assay) PMID:37787768
- rod1: rod1delta (deletion, cell growth assay) PMID:37787768
- rpa12: rpa12delta (deletion, cell growth assay) PMID:37787768
- rpb9: rpb9delta (deletion, cell growth assay) PMID:37787768
- rpl2001: rpl2001delta (deletion, cell growth assay) PMID:37787768
- rpl3702: rpl3702delta (deletion, cell growth assay) PMID:37787768
- rpl39: rpl39delta (deletion, cell growth assay) PMID:37787768
- rpl4301: rpl4301delta (deletion, cell growth assay) PMID:37787768
- rpl702: rpl702delta (deletion, cell growth assay) PMID:37787768
- rps001: rps001delta (deletion, cell growth assay) PMID:37787768
- rps1101: rps1101delta (deletion, cell growth assay) PMID:37787768
- rps2402: rps2402delta (deletion, cell growth assay) PMID:34984977
- rps2801 (40S ribosomal protein eS28): rps2801delta (deletion, cell growth assay) PMID:37787768
- rps801: rps801delta (deletion, cell growth assay) PMID:37787768
- rqh1: rqh1delta (deletion, cell growth assay) PMID:37787768
- rqt2: rqt2delta (deletion, cell growth assay) PMID:37787768
- rsv2: rsv2delta (deletion, cell growth assay) PMID:34984977
- rtf2: rtf2delta (deletion, cell growth assay) PMID:37787768
- ryh1: ryh1delta (deletion, cell growth assay) PMID:37787768
- scs7: scs7delta (deletion, cell growth assay) PMID:37787768
- sfh1: sfh1-7 (amino_acid_mutation, Not assayed or wild type, cell growth assay) PMID:30155942; sfh1-13 (amino_acid_mutation, Not assayed or wild type, cell growth assay) PMID:30155942; sfh1-12 (amino_acid_mutation, Not assayed or wild type, cell growth assay) PMID:30155942
- sft1: sft1delta (deletion, cell growth assay) PMID:37787768
- sib1: sib1delta (deletion, cell growth assay) PMID:37787768
- smp4 (protein Smp4): smp4delta (deletion, cell growth assay) PMID:37787768
- snt1: snt1delta (deletion, cell growth assay) PMID:37787768
- sod2: sod2delta (deletion, cell growth assay) PMID:37787768
- spa1: spa1delta (deletion, cell growth assay) PMID:37787768
- spc34: spc34delta (deletion, cell growth assay) PMID:37787768
- SPOM_SPAC15A10.06: nhx1delta (deletion, cell growth assay) PMID:37787768
- SPOM_SPAC17A2.11: SPAC17A2.11delta (deletion, cell growth assay) PMID:37787768
- SPOM_SPAC1805.14: SPAC1805.14delta (deletion, cell growth assay) PMID:37787768
- SPOM_SPAC186.07C: SPAC186.07cdelta (deletion, cell growth assay) PMID:37787768
- SPOM_SPAC1952.06C: SPAC1952.06cdelta (deletion, cell growth assay) PMID:37787768
- SPOM_SPAC1B3.08: SPAC1B3.08delta (deletion, cell growth assay) PMID:37787768
- SPOM_SPAC26H5.07C: SPAC26H5.07cdelta (deletion, cell growth assay) PMID:37787768
- SPOM_SPAC27E2.03C: ola1delta (deletion, cell growth assay) PMID:37787768
- SPOM_SPAC3C7.04 (transcription factor): SPAC3C7.04delta (deletion, cell growth assay) PMID:37787768
- SPOM_SPAC458.02C: SPAC458.02cdelta (deletion, cell growth assay) PMID:37787768
- SPOM_SPAC8E11.05C: laa2delta (deletion, cell growth assay) PMID:37787768
- SPOM_SPAC9.02C: SPAC9.02cdelta (deletion, cell growth assay) PMID:37787768
- SPOM_SPBC12D12.05C: SPBC12D12.05cdelta (deletion, cell growth assay) PMID:37787768
- SPOM_SPBC1604.03C: SPBC1604.03cdelta (deletion, cell growth assay) PMID:37787768
- SPOM_SPBC16H5.12C: SPBC16H5.12cdelta (deletion, cell growth assay) PMID:37787768
- SPOM_SPBC17A3.05C: SPBC17A3.05cdelta (deletion, cell growth assay) PMID:37787768
- SPOM_SPBC25B2.10: cru1delta (deletion, cell growth assay) PMID:37787768
- SPOM_SPBC530.11C: SPBC530.11cdelta (deletion, cell growth assay) PMID:37787768
- SPOM_SPBPB10D8.04C: ssu1delta (deletion, cell growth assay) PMID:37787768
- SPOM_SPCC794.15: SPCC794.15delta (deletion, cell growth assay) PMID:37787768
- SPOM_SPNCRNA.989: SPNCRNA.989delta (deletion, cell viability assay) PMID:34984977
- spt8: sep9-307 (partial_nucleotide_deletion, Not assayed or wild type, cell growth assay) PMID:10392445
- ssr3: ssr3delta (deletion, cell growth assay) PMID:37787768
- stc1: stc1delta (deletion, cell growth assay) PMID:37787768
- sty1: sty1delta (deletion, cell growth assay) PMID:37787768
- sur2: sur2delta (deletion, cell growth assay) PMID:37787768
- tan1: tan1delta (deletion, cell growth assay) PMID:37787768
- tea1: tea1delta (deletion, cell growth assay) PMID:37787768
- tfs1: tfs1delta (deletion, cell growth assay) PMID:37787768
- tip1: tip1delta (deletion, cell growth assay) PMID:37787768
- toe1: toe1delta (deletion, cell growth assay) PMID:37787768
- tos4 (transcription factor): tos4delta (deletion, cell growth assay) PMID:37787768
- tpr1: tpr1delta (deletion, cell growth assay) PMID:37787768
- trk1: trk1delta (deletion, cell growth assay) PMID:37787768; trk1delta (deletion, cell growth assay) PMID:34349749; trk1delta (deletion, cell growth assay) PMID:16164595; 2 more
- trk2: trk2delta (deletion, cell growth assay) PMID:16164595
- trm1: trm1delta (deletion, cell growth assay) PMID:37787768
- trm10: trm10delta (deletion, cell growth assay) PMID:37787768
- uba42: uba42delta (deletion, cell growth assay) PMID:37787768
- upf1: upf1delta (deletion, cell growth assay) PMID:37787768
- upf2: upf2delta (deletion, cell growth assay) PMID:37787768
- upf3: upf3delta (deletion, cell growth assay) PMID:37787768
- vac7: vac7delta (deletion, cell growth assay) PMID:37787768
- vps1: vps1delta (deletion, cell growth assay) PMID:37787768
- vps11: vps11delta (deletion, cell growth assay) PMID:37787768
- vps17: vps17delta (deletion, cell growth assay) PMID:37787768
- vps26: vps26delta (deletion, cell growth assay) PMID:37787768
- vps29: vps29delta (deletion, cell growth assay) PMID:37787768
- vps35: vps35delta (deletion, cell growth assay) PMID:37787768
- wis4 (MAP kinase kinase kinase Wis4): wis4delta (deletion, cell growth assay) PMID:37787768
- xan1: xan1delta (deletion, cell growth assay) PMID:37787768
- yam8: yam8delta (deletion, cell growth assay) PMID:37787768
- ypt7: ypt7delta (deletion, cell growth assay) PMID:37787768
